Organism: Homo sapiens
Source: miEAA, GO Annotations indirect mature

microRNAs (25):
- hsa-miR-124-3p
- hsa-miR-16-1-3p
- hsa-miR-18a-5p
- hsa-miR-193b-3p
- hsa-miR-222-5p
- hsa-miR-24-3p
- hsa-miR-26b-5p
- hsa-miR-30a-5p
- hsa-miR-374c-3p
- hsa-miR-4642
- hsa-miR-4720-5p
- hsa-miR-4728-3p
- hsa-miR-4799-3p
- hsa-miR-5002-5p
- hsa-miR-542-3p
- hsa-miR-548u
- hsa-miR-5580-3p
- hsa-miR-5580-5p
- hsa-miR-5588-5p
- hsa-miR-615-3p
- hsa-miR-6866-5p
- hsa-miR-7161-5p
- hsa-miR-7855-5p
- hsa-miR-8087
- hsa-miR-877-5p

microRNA set: positive regulation of deoxyribonuclease activity (GO:0032077)
